Organism: Schizosaccharomyces pombe
Source: Gene Ontology annotations
Aspect: biological process
Evidence codes: EXP inferred from experiment; IBA biological aspect of ancestor; IDA direct assay; IEA electronic annotation; IMP mutant phenotype; ISS sequence or structural similarity

Genes annotated directly (15):
- mrc1 (claspin): involved in, IBA
- rad1 (checkpoint clamp complex protein Rad1): involved in, IMP PMID:1563349
- set9 (histone lysine H4-K20 methyltransferase Set9): involved in, IDA PMID:15550243
- nbs1 (Mre11 complex BRCT domain subunit Nbs1): involved in, IEA; IBA
- mre11 (Mre11 nuclease): involved in, IBA
- rad3 (ATR checkpoint kinase Rad3): involved in, IMP PMID:1594599
- hta1 (histone H2A alpha): involved in, IDA PMID:20679485; IEA
- mdb1 (BRCT domain protein Mdb1): involved in, ISS
- crb2 (DNA repair protein): involved in, IDA PMID:20679485; IMP PMID:22792081; IMP PMID:9153313
- rad4 (BRCT domain protein Rad4): involved in, IMP PMID:24663817; IMP PMID:9894912; IBA
- rad25 (14-3-3 protein Rad25): involved in, IMP PMID:8036497; IEA
- hta2 (histone H2A beta): involved in, IDA PMID:20679485; IEA
- chk1 (protein kinase Chk1): involved in, IMP PMID:11553781; IMP PMID:22792081; EXP PMID:8497322; IDA PMID:9034337; 2 more
- rad17 (RFC-like checkpoint protein Rad17): involved in, IMP PMID:8019001; IMP PMID:8846774
- rad24 (14-3-3 protein Rad24): involved in, IMP PMID:10523629; IMP PMID:8036497; IEA

GO term: mitotic G2 DNA damage checkpoint signaling
A mitotic cell cycle checkpoint that detects and negatively regulates progression through the G2/M transition of the cell cycle in response to DNA damage.
Identifier: GO:0007095
Synonyms: G2/M transition DNA damage checkpoint; mitotic cell cycle G2/M transition DNA damage checkpoint; mitotic G2 DNA damage checkpoint; signal transduction involved in G2 DNA damage checkpoint; signal transduction involved in G2/M transition DNA damage checkpoint; signal transduction involved in mitotic G2 DNA damage checkpoint
Parent terms: is a mitotic DNA damage checkpoint signaling; is a mitotic G2/M transition checkpoint
